Organism: Xenopus tropicalis
Source: Gene Ontology annotations
Aspect: molecular function
Evidence codes: IEA electronic annotation

Genes annotated directly (2):
- mov10: enables, IEA
- XB5951253: enables, IEA

GO term: 5'-3' RNA helicase activity
Unwinding of an RNA helix in the 5' to 3' direction, driven by ATP hydrolysis.
Identifier: GO:0032574
Synonyms: 5' to 3' RNA helicase activity; ATP-dependent 5' to 3' RNA helicase activity; ATP-dependent 5'-3' RNA helicase activity
Parent terms: is a RNA helicase activity
